sebaceous gland development
Sus scrofa, Gene Ontology annotations

The process whose specific outcome is the progression of the sebaceous gland over time, from its formation to the mature structure.

Identifier: GO:0048733
Parent terms: is a gland development; part of skin development
Child terms with annotated genes: sebaceous gland cell differentiation (1)
Aspect: biological process
Evidence codes: IEA electronic annotation

Genes annotated directly (2):
- ACER1 (alkaline ceramidase 1): involved in, IEA
- WNT10A (Wnt family member 10A): involved in, IEA

Further genes annotated to more specific terms (1):
GATA6
